Cataplexy
Homo sapiens, DisGeNET, all sources

UMLS: C0007384
Class: Disease or Syndrome

Score 0.1 to 0.3 (15):
HCRT, HLA-DQB1, HLA-DRB1, CTSH, DNMT1, KCNMA1, MOG, NPC1, P2RY11, TBCD, TNFSF4, NPC2, ZNF365, REM1, KCNMA1-AS1

Score below 0.1, mostly text-mined (21):
GNAO1 HLA-DQB2 RBM45 PSG5 HRH3 TAAR1 CHAT CSF2 MCHR1 HLA-DQA1 HLA-DRB5 KCNA1 LAMC2 ATXN3 SNAP25 TEAD4 TG UGCG SLC17A5 TRIB2 UBXN2B
